GO term: establishment of organelle localization
Species: Mus musculus
Database: Gene Ontology annotations
Description: The directed movement of an organelle to a specific location.
Identifier: GO:0051656
Synonyms: establishment of organelle localisation
Parent terms: is a establishment of localization; is a organelle localization
Child terms with annotated genes: ribosomal subunit export from nucleus (15); nuclear migration (35); mast cell degranulation (26); establishment of spindle localization (59); establishment of vesicle localization (117); establishment of mitochondrion localization (42); establishment of centrosome localization (8); establishment of Golgi localization (8); establishment of ER localization (1); organelle transport along microtubule (92); microtubule plus-end directed mitotic chromosome migration (1); autophagosome-dependent secretion (1)
Aspect: biological process
Evidence codes: IEA electronic annotation; IMP mutant phenotype

Genes annotated directly (6):
- Pafah1b1 (platelet-activating factor acetylhydrolase, isoform 1b, subunit 1): involved in, IEA
- Khdc3 (KH domain containing 3, subcortical maternal complex member): involved in, IMP PMID:31575650
- Nlrp4f (NLR family, pyrin domain containing 4F): involved in, IMP PMID:31575650
- Nlrp5 (NLR family, pyrin domain containing 5): involved in, IMP PMID:24374158; IMP PMID:31118423
- Crocc (ciliary rootlet coiled-coil, rootletin): acts upstream of or within, IMP (occurs in camera-type eye photoreceptor cell; occurs in retina) PMID:15870283
- Pax6 (paired box 6): involved in, IEA

Further genes annotated to more specific terms (292):
Pla2g3 Bloc1s4 Armcx1 Bicd1 Map2k1 Lsg1 Actr1b Lyn Spry2 Vamp7 Lin7a Kifc2 Nup160 Trak1 Bloc1s5 Hif1a Mgarp Kifc1 Kif16b Unc13b Lmna a Plk1 Mrgprb2 Lin7c
Pcm1 Sybu Dlg1 Zw10 Ighe Llgl2 Unc13c Cenpe Ap3b2 Slit1 Gpr143 Bicd2 Fgfr2 Cenpa Mreg Btk Armcx2 Ywhaz Nop9 Ap1g1 Trim46 Mrgprb1 Rab11a Enkd1 Borcs6
Spdl1 Fcer1a Stxbp2 Kxd1 Lmnb2 Tle6 Ap1s2 Bloc1s6 Gja1 Spire1 Map4 Myo5a Gpr15lg Uchl1 Bicdl1 Kif1c Ap3d1 Ccdc186 Kif1a Clmn Mark1 Pex14 Actr10 Snap23 Eif6
Dtnbp1 Numa1 Bccip Steap3 Syne1 Tspan9 Mad2l1 Nectin2 Ntn1 Tsg101 Kif13a Hap1 Bloc1s3 Nup88 Dnm1 Tuba1a Ap3m2 Rasl2-9 Spire2 Nefl Npm1 Tacc2 Apold1 Nudc Borcs8
Psen1 Tspan4 Rasgrp1 Unc13d Clasp2 Cops5 Scn11a Arhgef2 Fyco1 Cln3 Cadps2 Kif5c Snca Kif1b Tanc2 Rims1 Bloc1s2 Synj1 Cfl1 Cdc42 1700009N14Rik Copg1 Myo7a Fnbp1l Tmem201
Sdad1 Htt Tor1a Kif5b Mos Rab44 Tcirg1 Ndel1 Dctn1 Hook3 Slc18a2 F8a Mcph1 Hps1 Ltv1 Tesk1 Chga Gnai1 Cbl Xpo1 Cep120 Nefh Syt4 Trak2 Armcx3
Wasf1 Rhot2 Kpnb1 Spag5 Rab7 Itga4 Kif5a Dynlt1b Armc10 Ran Stk25 Snapin Ripor1 Kat5 Fmn2 Armcx6 Ap3s1 Actn4 Syt11 Snap25 Sapcd2 Nmd3 Tacc1 Milr1 Dpysl2
Tmem230 Cdk5 Borcs5 Rab1a Arhgap21 Cd300a Rps15 Nherf1 Clnk Dync1i1 Sun1 Nusap1 Kifbp Rab3gap1 Btbd8 Borcs7 Shroom2 Ska2 Ppfia2 Kif13b Ska3 Ezr Myo5c Dnm3 Grp
Ptk2 Myo1c Misp Mapre1 Rhot1 Nr4a3 Hdac3 Tacc3 Inppl1 Dock7 Cep83 Cdk5rap2 Madd Gpsm2 Actr1a Agbl4 Fhod1 Myh10 Sun2 Rab11b Dynll1 Bicdl2 Syt6 Ap3m1 Syne3
Clasp1 Stxbp1 Rab3a Spg11 Stxbp3 Llgl1 Dnm2 Limk2 Mylk2 Ska1 Map1b Ndc80 Arf1 Dctn2 Ooep Prkcz Myh9 Rab27a Adora3 Ubxn2b Agtpbp1 Cdc42bpa Ap3b1 Pdcd10 Pkd1
Fez1 Fgf10 Gnaq Bloc1s1 Nde1 Ankfn1 Itgb1 Syne2 Epcip Gpsm1 Kit Syt10 Zbed3 Myo19 Nsfl1c Mapt Unc13a Pdzd11 Kif28 Hdac6 Bud23 Ccdc66 Spry1 Cadps Ikbkg
Lmnb1 Lin7b Mrgprx2 Map6 Rab17 Myrip Ap3s2 Spast Dnm1l Nlgn1 Ctnnb1 Wasl Dync1h1 Hhex Ubb Hsbp1 Pkhd1
